TG(22:1(13Z)/18:3(9Z,12Z,15Z)/20:2n6)
Homo sapiens, Harmonizome dataset HMDB Metabolites of Enzymes

Link: http://www.hmdb.ca/metabolites/HMDB51803
Set type: metabolite
Association: protein-metabolite associations by manual literature curation
Measurement: association by literature curation

Genes (34):
LIPC, APOE, LIPA, APOA4, DGAT1, MOGAT2, CETP, LPL, MTTP, SLC27A1, APOA1, CES1, PNLIP, APOB, CEL, LIPF, PNLIPRP1, APOA5, MOGAT3, APOC3, PNPLA4, P4HB, MOGAT1, CPT1A, CD36,
LIPG, PNLIPRP2, LIPE, CPT1B, CPT2, PNPLA3, DGAT2, PLB1, MGLL
